Organism: Mus musculus
Source: miEAA, miRPathDB GO Biological process mature

microRNAs (1):
- mmu-miR-2861

microRNA set: regulation of striated muscle cell differentiation
